otic vesicle development
Homo sapiens, miEAA, miRPathDB GO Biological process mature

microRNAs (2):
hsa-miR-199a-5p hsa-miR-29b-3p
